Organism: Homo sapiens
Source: Harmonizome dataset GO Biological Process Annotations 2015
Set type: biological process

Genes (482):
LTF WDTC1 C1QTNF1 ATP6V0A2 TCIRG1 MCUB TGM2 CUL5 ATP1B3 SLC35G1 CLN3 TMEM64 CD24 XCR1 AQP5 RXFP3 SLC9A1 CCR2 TTPA IREB2 KCNA5 ATP2A2 HK3 HK2 PLCE1
FTMT ZNF236 XBP1 CHRNA9 NPTN SLC4A7 CMA1 PTH1R SIRT1 F2R DLG4 PVALB OXT PDE6B GDF2 CALCB MT1X AQP8 SLC11A1 GNA15 TBXAS1 SLC30A8 LGALS1 ATP6V1D JPH3
FITM2 ESR1 RYR1 C5 ERN1 CFTR HEPH CXCR3 LPAR3 SLC30A5 BAX MCOLN1 C5AR1 ATP6V0E1 ATP6AP1 CCL13 JAK2 ANK2 CCL3 SLC26A6 C7 RIC3 ITPR3 LCK GHRL
IL2 NMUR2 IRS2 ATP6V1G3 ATP1A3 HRH3 HIF1A RHCG INPP4B CXCR2 AQP10 ATP6V0D2 ALAS2 SLC4A2 SCARA5 NMB JPH1 ELANE TRPC4 ATP6V1G1 CAMK2D TNNI3 CLN5 FTHL17 DISC1
CCR7 ATP6V1B2 DRD4 P2RY1 AQP6 AVP CCL19 PTK2B PLA2G6 ABCB6 GALR2 PAX6 SLC9A8 ATP7A P2RX7 ABCB7 CCL21 CSRP3 ATP6V0E2 MCU HTR2B ATP1A2 APLP2 TPT1 ATP13A4
CD38 TMEM165 SLC4A5 PSEN1 SIN3A DGAT2 PRKCE ATP6V1B1 TRPM8 RAP1GDS1 F2 ATP2B4 HERPUD1 ATOX1 AACS BCL2 TBXA2R PIK3CB CCR10 ATP6V1E2 SLC25A27 CALCA STAR CALB1 PPT1
F2RL1 PDGFRA MT3 CCDC22 CCL7 CCL2 TACR1 DDIT3 GRIK5 SLC8A3 FTH1 EDN3 SLC11A2 RYR2 GATA4 SLC4A11 KEL NPTX1 DRD2 CYSLTR1 ERFE XK IBTK CCKAR ADM
NPFF ATP6V1H GPER1 CYBA SLC8B1 P2RY4 BAK1 PDE6A RAB20 SLC24A2 SLC39A14 AQP3 CCR6 FKBP1A SLC34A2 CD55 ATP6V0D1 APOE LCN2 CP TRPV5 AQP2 FXYD1 FGF2 CXCR4
KCNJ11 GJA1 ATP5F1B CLIC4 CARTPT SV2A CLCN3 ATP6V1G2 EDN2 CCL11 PKD1 ABCC2 ABCG2 NUBP1 FLVCR1 SLC4A10 ATP1A1 ANXA7 P2RY2 ATP6V1E1 GNAT2 NEDD4L SLC4A3 GRINA ATP2A1
XCL1 ADCYAP1 ICAM1 CCR3 PLN HRH4 SCO2 TRPC1 MELTF PTPRC APP CLN6 HCRT RAB7A BDKRB2 ITPR1 TF CCL8 NHERF1 RGN CCR9 GPR6 KCNMA1 PRKCB FXN
HMOX2 AGTR1 GCKR SLC12A5 GNA13 S1PR4 NDFIP1 MCUR1 SLC39A6 SLC4A8 SLC39A13 UTS2 FOXA3 PRKCA TRPM7 MT4 NOX1 SLC6A12 TPCN2 AVPR1B CALR TMBIM6 MT2A GRIK2 EDNRA
AQP11 ABL2 TRPM1 TFRC NEUROD1 CCL14 TJP1 C3AR1 CYP7A1 PIK3R1 HMOX1 STEAP3 PKD2 PRNP SOX4 ATP6V0C ATP6V1F PTH SERPINF1 HKDC1 MICU1 FOXO1 ARF1 SOD1 MCHR1
WFS1 OXTR GPR3 EDN1 CHRNA10 STC2 KCNK3 DRD1 HPX RACK1 STIM2 EDNRB PDK3 CKB APOC3 KCNJ2 ATP6V0A4 AVPR1A SLC26A3 SLC30A1 DRD5 SRF GNG3 FKBP1B GRIN1
DMPK ATP6V1A CPB2 C1QTNF3 MYC CACNA1F CCL15 PKHD1 CHRM2 SLAMF8 ATP7B TH SLC46A1 CCL5 MAFG TFR2 GNB1 PPP3CA CHERP HTR2C ATP6V1C1 CCR8 CACNB4 BDKRB1 SAA1
S1PR3 TESMIN SLC29A1 HRC GCK GIPR VAPB PRKACA CNGB1 AQP4 SCO1 ERO1A SLC24A4 PAX2 BMP6 JPH4 NPY2R SLC8A1 CDH23 ATP1B1 EPHX2 OPRL1 SLC34A3 CACNA1C ATP6V1C2
PTGER3 BCAP31 PSEN2 ATP6V0B CRHR1 AQP7 SLC40A1 GJB6 TAC1 TRPC6 ATP1A4 GCM2 GLP1R CAV3 ITGB1 PIK3CG TMPRSS3 CCL28 CHP1 GAS6 HAMP CCL23 RAB38 CXCL12 GPR12
PPARGC1A AQP1 RAB39A CCR5 UCP2 CCKBR CCL1 SLC31A2 PROK2 AGTR2 TRPC5 HK1 TRPC7 GRM1 IMMT STC1 FASLG HEXB AQP9 CACNA1A ATP2C1 PML DRD3 CASR LPAR1
ATP1B2 CD52 SLC4A1 RMDN3 TGFB1 CCR4 CXCL13 SLC39A4 FIS1 RYR3 SLC4A9 VCAM1 LRP6 PIK3R2 CD40 JPH2 GALR1 SLC31A1 SMDT1 SYPL2 ENPP1 NOX4 NOL3 ATP6V0A1 HFE
ABL1 CALB2 VDR S1PR1 ACO1 MICU2 RHAG CAV1 GTF2I HTR2A SLC22A17 TRPV4 MIP UTS2R CYBRD1 CCR1 FTL TRDN KNG1 PCK2 SLC4A4 ADRA1A ATP2B2 CA2 ORMDL3
TFAP2B STOML2 CLDN16 PLCG2 FGF23 LPAR2 AGT

Set: cellular chemical homeostasis
Any biological process involved in the maintenance of an internal steady state of a chemical at the level of the cell. (Gene Ontology, GO_0055082)
Link: http://amigo.geneontology.org/amigo/term/GO:0055082
